decreased chromatin binding at mating-type region replication fork barrier
Schizosaccharomyces pombe, PomBase single-locus phenotype annotations

A molecular function phenotype in which occurrence of chromatin binding by a gene product (usually a protein) at a replication fork pausing site within the mating-type region in a mutant is decreased. The affected gene product may be encoded by the mutated gene, or by a different gene, and may normally bind DNA, protein, or both in chromatin.

Identifier: FYPO:0003092
Synonyms: reduced chromatin binding at mating-type region replication fork barrier
Parent terms: is a decreased chromatin binding

Genes whose perturbation gives this phenotype (2):
- lsd1 (histone demethylase SWIRM1): lsd1-E918 (partial_amino_acid_deletion, Not assayed or wild type, Chromatin immunoprecipitation experiment) PMID:23260662
- swi1 (replication fork protection complex subunit Swi1): swi1delta (deletion, Chromatin immunoprecipitation experiment) PMID:23260662
